microRNA set: regulation of hormone metabolic process (GO:0032350)
Species: Mus musculus
Database: miEAA, GO Annotations indirect mature

microRNAs (13):
mmu-miR-124-3p mmu-miR-155-5p mmu-miR-17-5p mmu-miR-210-3p mmu-miR-324-3p mmu-miR-340-5p mmu-miR-344d-3p mmu-miR-344e-3p mmu-miR-362-5p mmu-miR-410-3p mmu-miR-466f-3p mmu-miR-503-5p mmu-miR-703
